# USP44

Organism: Homo sapiens
Source: Harmonizome dataset Pathway Commons Protein-Protein Interactions
Set type: interacting protein
Association: protein-protein associations from low-throughput or high-throughput protein-protein interaction data
Measurement: association by data aggregation

ubiquitin specific peptidase 44. Modification of cellular proteins by ubiquitin is an essential regulatory mechanism controlled by the coordinated action of multiple ubiquitin-conjugating and deubiquitinating enzymes. USP44 belongs to a large family of cysteine proteases that function as deubiquitinating enzymes (Quesada et al., 2004 [PubMed 14715245]).[supplied by OMIM, Mar 2008] (NCBI Entrez Gene Database, 84101)

Genes (41):
ANKRD28 ANKRD52 CETN1 CETN2 CETN3 COPA DICER1 F7 FKBP5 HADHA HUWE1 IPO7 IPO9 KRR1 LRPPRC MCM6 MRPL23 MRPL40 MRPL53 MRPS21 NUP85 PDCD2 POLR2G PPM1G PPP5C
PPP6R1 PPP6R2 PPP6R3 PRKACA RPN1 SARS2 SHCBP1 SHPRH SLC39A7 STIP1 TBL2 TCOF1 UBC UBR5 USP49 YARS2

Link: http://www.ncbi.nlm.nih.gov/gene/84101
